DrugBank Drug Targets
Organism: Homo sapiens
Source: Harmonizome
Sets of proteins targeted by drugs by manual literature curation

## RU78299
Genes: SRC

## Tiotropium
Genes: CHRM1, CHRM2, CHRM3, SLC22A4, SLC22A5

## DAS-431 IV
Genes: CALY

## 3'-Uridinemonophosphate
Genes: RNASE1

## 2,4,6-Triaminoquinazoline
Genes: DHRS4L1

## Desogestrel
Genes: ESR1, PGR

## Quinacrine
Genes: HNMT, PLA2G4A, PLA2G6, PLCL1, SLC22A2

## Oxtriphylline
Genes: ADORA1, ADORA2A, HDAC2, PDE3A, PDE4A, SLC22A7

## Fumagillin
A meroterpenoid resulting from the formal condensation of the hydroxy group of fumagillol with the carboxylic acid group of (all-E)-deca-2,4,6,8-tetraenedioic acid. Originally isolated from the fungus Aspergillus fumigatus, it is used for the control of Nosema infection in honey bees. (Chemical Entities of Biological Interest Ontology, CHEBI_48635)
Genes: METAP2

## Malathion
A diester that is butanedioate substituted by a (dimethoxyphosphorothioyl)sulfanediyl group at position 2. (Chemical Entities of Biological Interest Ontology, CHEBI_6651)
Genes: BCHE, CYP2B6

## Butenoic Acid
Any C4, straight-chain fatty acid containing one double bond. (Chemical Entities of Biological Interest Ontology, CHEBI_22959)
Genes: FABP1

## Phosphorylisopropane
Genes: CTRB1, PRSS1, PRSS2

## Leflunomide
A monocarboxylic acid amide obtained by formal condensation of the carboxy group of 5-methyl-1,2-oxazole-4-carboxylic acid with the anilino group of 4-(trifluoromethyl)aniline. The prodrug of teriflunomide. (Chemical Entities of Biological Interest Ontology, CHEBI_6402)
Genes: ABCG2, AHR, DHODH, PTK2B

## Al-6619, [2h-Thieno[3,2-E]-1,2-Thiazine-6-Sulfonamide,2-(3-Hydroxyphenyl)-3-(4-Morpholinyl)-, 1,1-Dioxide]
Genes: CA2

## (4-ETHYLPHENYL)SULFAMIC ACID
Genes: PTPRB

## Alendronate
Genes: ATP6V1A, FDPS, PTPN4, PTPRE, PTPRS

## Pertuzumab
Genes: ERBB2

## OBE101
Genes: HRH1, HRH3

## Bafilomycin B1
Genes: ATP6V1A

## SLV 306
Genes: MME

## {4-[(2R)-pyrrolidin-2-ylmethoxy]phenyl}(4-thiophen-3-ylphenyl)methanone
Genes: LTA4H

## CDB-2914
Genes: PGR

## Bisoprolol
A secondary amine that has formula C18H31NO4. (Chemical Entities of Biological Interest Ontology, CHEBI_3127)
Genes: ADRB1, ADRB2, CYP2D6

## Norleucine
Genes: HNF1A, PAH, PTH

## Nalbuphine
An organic heteropentacyclic compound that has formula C21H27NO4. (Chemical Entities of Biological Interest Ontology, CHEBI_7454)
Genes: OPRD1, OPRK1, OPRM1

## Cycloleucine
Genes: GRIN1

## TAK-491
Genes: ACE2

## Ceftibuten
Genes: SLC15A1, SLC15A2

## Terazosin
A piperazine that has formula C19H25N5O4. (Chemical Entities of Biological Interest Ontology, CHEBI_9445)
Genes: ADRA1A, ADRA1B, ADRA1D, KCNH2, KCNH6, KCNH7

## LM-609
Genes: ITGB3

